# abnormal eosinophil physiology

Organism: Mus musculus (genes given as human orthologs)
Source: Harmonizome dataset MPO Gene-Phenotype Associations
Set type: phenotype
Association: gene-phenotype associations from phenotyping studies of knockout mice
Measurement: association by various assays depending on phenotype

any functional anomaly of the immature or mature forms of a granular leukocyte with a nucleus that usually has two lobes connected by one or more slender threads of chromatin, and cytoplasm containing coarse, round granules that are uniform in size and which can be stained by the dye eosin and is involved in clearance of parasitic infections and in allergic reactions (Mammalian Phenotype Ontology, MP_0002465)

Genes (26):
C3AR1, CCL11, CCR3, CCR6, CHI3L1, CSF2RB, CXCR2, FCER2, FYN, GNAI2, ICAM2, IL13, IL21R, IL33R, IL4, INPP5D, KDM6B, LTB4R, PTGDR2, S100A4, SELP, SIGLEC8, SPRED1, STAT6, TPSAB1,
TRAF3IP2

Link: http://www.informatics.jax.org/searches/Phat.cgi?id=MP:0002465
